Organism: Homo sapiens
Source: ChEA3 tissue library, circulatory
Content: genes co-expressed with the factor in samples of this tissue

Co-expressed genes (300):
ZNF268, PAN3, ZNF284, C2orf68, IBA57, ZBTB8B, CFAP251, ST8SIA1, TRIM72, SPATA17, CDKL1, ACVR2B, RAPGEF4, FZD5, RP11-484L7.1, PHACTR3, TMEM68, AC000367.1, MEFV, CTD-2521M24.4, SLC25A45, PCDHB1, VDAC1P8, MARCHF6, DNMT3A,
ZNF462, ZNF121, KLLN, RIC8B, MTR, CTC-479C5.12, CNR2, CHST5, PXYLP1, KCNG4, SENP7, ASB8, TTC22, MACC1, RAP2C, GSTO2, AC002429.5, CHDH, CYP3A5, ANKS1B, PLAG1, ZNF662, PIGM, ADD2, THRB,
SKIDA1, KB-1980E6.2, CEP43, MARVELD3, PATJ, PER2, FFAR2, DCLRE1C, MTHFD2P1, MLLT3, SCYL3, ZNF333, ONECUT3, MOBP, GAN, C1orf167, ARHGEF26, SLC35F1, RAB12, PPIL6, EFCAB11, ZNF99, PDZD7, SOX11, CCNB3P1,
CADM1, RP11-113I24.1, CICP27, LIN52, FAM124A, LDLRAD1, RP11-15G8.1, RP5-1198O20.5, CRPPA, ZNF385C, FAM76A, CNDP1, METTL2A, RP11-629F19.1, LCMT2, CHST12, HNF4A, OR51E2, AICDA, AC013474.4, BACH2, BTN3A2, LGI1, SLC4A1, SLITRK2,
RFTN2, PHACTR1, RP11-154D6.2, EFNA5, LLNLF-187D8.1, C12orf60, ITPRIPL1, GCM1, UBTFL11, CNEP1R1, AMER3, ZNF688, SLC25A48, ZNF280B, RP1-296G17.3, RP11-10O17.1, RP13-93L13.2, SENP5, PDGFA, CRB1, CRIPT, ABHD18, STK31, TPM4P1, ETV6,
PLD5, GGT6, HOMER2, CTD-2369P2.10, GJD2, MARCKSL1P2, MYO3B, APOOL, TCF24, SLC3A1, GPR157, RP5-928E24.4, CIROZ, SIX3, KLRK1, FAM110D, RP11-503N18.5, PPP3CA, KAT7, BCL2L14, HTATSF1P1, LYPD4, RP11-617J18.1, RIPPLY3, CPEB1,
Z97634.3, PCDHA5, GCNT3, RP11-492D6.3, DLX6, CA5A, LYPD5, GEMIN6, EEF1A1P31, LRRC4C, OR9Q1, ALG14, G6PC2, HMGN2P17, RP11-480I12.9, SLC17A8, NMD3, CELF5, MYO15A, CEPT1, AC004386.4, ADAM29, MIX23, MIXL1, AC006509.7,
GBP1P1, CYP1A2, SLC7A9, CNOT7, ETFBKMT, AC091493.1, PLEKHS1, RPSAP36, CNNM2, RPS6KA6, ARHGAP44, RP11-358L22.2, TBR1, ARX, SYT12, PAQR8, RP11-401N16.2, LILRA5, ABHD1, FEM1A, DCAF4L1, EYA1, SLC60A2P1, SLC36A2, ANKS4B,
IQCN, AC073055.2, AC013470.8, RAD52, EIF3EP2, COG8, TTPA, TBX6, IFNL3P1, DCD, GRM3, MOGAT3, CEACAM8, ABC13-47656900H15.1, UNGP1, YY1, KLK11, RP11-354K4.1, BCDIN3D, PAQR7, TLR10, ZNF835, PLA2G4D, ARID3A, DDX52,
NEK8, DPP6, RPS13P2, CACNA1E, RPS3AP46, ABC7-42418200C9.1, PSPN, ZNF114, CTSW, PPM1K, OPRK1, KLHL34, ZNF713, LRRC19, CEACAM22P, ELAVL3, BCL11A, BICDL2, PRRG3, KCNJ14, RIC3, EML6, RP11-24B13.2, GPR35, RSKR,
ECT2L, KLHDC7A, RHOXF2B, DDX25, FKBP9P1, PNPLA1, ZC3HAV1, RP11-231P20.2, IL1RAPL1, C10orf67, BCORP1, ZC3HAV1L, NOG, CRIPTO3, FAM171B, ADNP, WDR36, ZNF286B, ASIC2, GPM6B, RP4-701O16.5, SPX, CCDC158, FAM186A, ANKRD36BP1,
POU2F3, UBTFL9, PCNX2, KCNT1, SOCS2, CCDC170, RNF2, EIF4E, SLC24A2, PGBD5, CNOT9, PPM1N, RP11-613H2.2, NABP1, RP11-687F6.4, ZDHHC8BP, TTLL2, EIF5AP2, UQCRHL, KRT17P6, ANKRD22, FKBP1C, AC003045.1, AC006133.3, AC012497.2

Transcription factor: ZBTB8A (zinc finger and BTB domain containing 8A)
